Organism: Drosophila melanogaster
Source: Gene Ontology annotations
Aspect: biological process
Evidence codes: NAS non-traceable author statement

Genes annotated directly (3):
- hkb (huckebein): involved in, NAS PMID:11959838
- sna (snail): involved in, NAS PMID:11959838
- twi (twist): involved in, NAS PMID:11959838

GO term: ectoderm and mesoderm interaction
A cell-cell signaling process occurring between the two gastrulation-generated layers of the ectoderm and the mesoderm.
Identifier: GO:0007499
Synonyms: ectoderm/mesoderm interaction
Parent terms: is a cell-cell signaling; part of mesoderm development
